positive regulation of adherens junction organization
Gallus gallus, Gene Ontology annotations

Any process that activates or increases the frequency, rate or extent of adherens junction organization.

Identifier: GO:1903393
Synonyms: positive regulation of adherens junction assembly and maintenance; positive regulation of adherens junction organisation; up regulation of adherens junction assembly and maintenance; up regulation of adherens junction organisation; up regulation of adherens junction organization; up-regulation of adherens junction assembly and maintenance
Parent terms: is a positive regulation of cellular component organization; is a regulation of adherens junction organization
Regulates: positively regulates adherens junction organization
Aspect: biological process
Evidence codes: IBA biological aspect of ancestor; IEA electronic annotation

Genes annotated directly (2):
- ADD1 (adducin 1): involved in, IBA; IEA
- PTPN23 (protein tyrosine phosphatase, non-receptor type 23): involved in, IEA
